Organism: Homo sapiens
Source: GenCC gene-disease validity submissions

Genes (1):
- SYNGAP1 (synaptic Ras GTPase activating protein 1): supportive (autosomal dominant, Orphanet) PMID:30541864

Disease: SYNGAP1-related developmental and epileptic encephalopathy
Identifier: MONDO:0034099
